# Alport Syndrome, X-Linked

Organism: Homo sapiens
Source: Enrichr library DisGeNET
Set type: genes associated with a disease
Resource: https://www.disgenet.org

Genes (11):
APOE, MTHFR, COL4A3, MARCOL, MYH9, COL4A4, COL4A6, CFH, COL4A5, PON1, REN
